# PD132112

Organism: Homo sapiens
Source: Probes & Drugs

Targets (8):
- CHRM1 (cholinergic receptor muscarinic 1): biochemical pActivity 6.88
- CYP2D6 (cytochrome P450 family 2 subfamily D member 6 (gene/pseudogene)): biochemical pActivity 5.1
- CYP3A4 (cytochrome P450 family 3 subfamily A member 4): biochemical pActivity 5.05
- HIF1A (hypoxia inducible factor 1 subunit alpha): biochemical pActivity 5.6
- HSD17B10 (hydroxysteroid 17-beta dehydrogenase 10): biochemical pActivity 6.0
- LMNA (lamin A/C): biochemical pActivity 6.5
- NFKB1 (nuclear factor kappa B subunit 1): biochemical pActivity 5.95
- THPO (thrombopoietin): biochemical pActivity 8.0
